CDK3 (Homo sapiens): relations recorded in curated interaction databases

CDK3 interacts with AKT2 (IntAct/BioGRID) [PMID 26186194, 28514442, 33961781]; ANG (IntAct) [PMID 28777577]; ANKFY1 (BioGRID) [PMID 36736316]; APP (BioGRID) [PMID 21832049]; ARRB2 (IntAct/BioGRID) [PMID 17620599]; B3GNT2 (IntAct/BioGRID) [PMID 26186194, 28514442, 33961781]; CABLES1 (HPRD) [PMID 11733001]; CABLES2 (BioGRID/HPRD) [PMID 11955625]; CCNA2 (IntAct/BioGRID/HPRD) [PMID 8626584, 23602568, 26186194, 28514442, 33961781]; CCNB1 (IntAct/BioGRID) [PMID 27030811, 28514442]; CCNC (BIND/IntAct/DIP/BioGRID/HPRD) [PMID 15084261, 25344755, 32296183]; CCND1 (BioGRID) [PMID 21654808]; CCND3 (IntAct/BioGRID) [PMID 32296183]; CCNE1 (IntAct/BioGRID/HPRD) [PMID 11733001, 23602568, 26186194, 28514442, 33961781]; CCNE2 (IntAct/BioGRID/HPRD) [PMID 9840943, 26186194, 28514442, 33961781]; CCNH (IntAct/BioGRID) [PMID 32296183]; CCNI (IntAct/BioGRID) [PMID 32296183]; CCNO (BioGRID) [PMID 33961781]; CCNQ (IntAct) [PMID 24218572]; CDC25A (BioGRID) [PMID 27432908]; CDC25B (BioGRID) [PMID 27432908]; CDC37 (HPRD) [PMID 9150368]; CDK1 (IntAct/BioGRID) [PMID 26186194, 28514442, 33961781]; CDK19 (DIP) [PMID 25344755]; CDK2 (IntAct/BioGRID) [PMID 23455922, 26186194, 28514442, 33961781].
CDK3 interacts with CDK5 (IntAct/BioGRID) [PMID 23455922, 25852190, 28514442, 33961781]; CDK5R1 (BioGRID) [PMID 22654103]; CDK8 (DIP) [PMID 25344755]; CDKN1A (IntAct/BioGRID/HPRD) [PMID 9811456, 23443559, 23602568, 24218572, 26186194, 28514442 and 2 more]; CDKN1B (IntAct/BioGRID/HPRD) [PMID 9811456, 23602568, 26186194, 28514442, 33961781]; CDKN1C (IntAct/BioGRID) [PMID 26186194, 28514442, 33961781]; CDKN3 (IntAct/DIP/HPRD) [PMID 8242750, 24218572]; CDT1 (IntAct/BioGRID) [PMID 26186194, 28514442, 33961781]; CKS1B (IntAct/DIP/BioGRID) [PMID 7809159, 23602568, 26186194, 28514442, 32296183, 33961781]; CKS2 (IntAct/BioGRID) [PMID 26186194, 28514442, 32296183, 33961781]; COPS5 (IntAct/BioGRID) [PMID 21145461]; COPS6 (IntAct/BioGRID) [PMID 21145461]; CUL1 (IntAct/BioGRID) [PMID 21145461]; E2F1 (HPRD) [PMID 8846921, 11733001]; E2F2 (HPRD) [PMID 11733001]; E2F3 (HPRD) [PMID 11733001]; EEF1A2 (IntAct/BioGRID) [PMID 23602568]; EIF2AK2 (IntAct/BioGRID) [PMID 21903422]; ETV6 (BioGRID) [PMID 32296183]; FKBP5 (IntAct/BioGRID) [PMID 26186194, 28514442, 33961781]; FOXP1 (BioGRID) [PMID 32296183]; FOXP2 (IntAct/BioGRID) [PMID 32296183]; FRS2 (BioGRID) [PMID 32296183]; GMNN (IntAct/BioGRID) [PMID 26186194, 28514442, 33961781]; HEXIM1 (BioGRID) [PMID 29845934].
CDK3 interacts with HSP90AA1 (IntAct/BioGRID) [PMID 22939624, 26186194, 28514442, 33961781]; HSP90AA5P (IntAct/BioGRID) [PMID 26186194, 28514442, 33961781]; HSP90AB1 (IntAct/BioGRID) [PMID 22939624, 26186194, 28514442, 33961781]; HSP90AB4P (IntAct/BioGRID) [PMID 26186194, 28514442, 33961781]; HSPA1L (BioGRID) [PMID 26186194]; HSPA4 (BioGRID) [PMID 26186194]; HSPA8 (IntAct/BioGRID) [PMID 28514442]; IGF1R (BioGRID) [PMID 27684187]; ISG15 (BioGRID) [PMID 33024031]; KIR3DL1 (HPRD) [PMID 11733001]; KLRC3 (BioGRID) [PMID 33961781]; LARP7 (BioGRID) [PMID 29845934]; LCK (BioGRID) [PMID 34079125]; LHX3 (IntAct/BioGRID) [PMID 32296183]; LHX4 (IntAct/BioGRID) [PMID 32296183]; MAP1B (BioGRID) [PMID 36736316]; MEOX2 (BioGRID) [PMID 32296183]; MYH1 (BioGRID) [PMID 36736316]; MYH13 (BioGRID) [PMID 36736316]; MYH15 (BioGRID) [PMID 36736316]; MYH2 (BioGRID) [PMID 36736316]; MYH3 (BioGRID) [PMID 36736316]; MYH6 (BioGRID) [PMID 36736316]; MYH7 (BioGRID) [PMID 36736316]; MYH8 (BioGRID) [PMID 36736316].
CDK3 interacts with NEDD4L (BioGRID) [PMID 19953087]; NELFA (IntAct/BioGRID) [PMID 32296183]; NFU1 (BioGRID) [PMID 35831314]; NUCB1 (BioGRID) [PMID 35831314]; OR2G6 (IntAct/BioGRID) [PMID 32296183]; OTX2 (IntAct/BioGRID) [PMID 32296183]; PAX5 (IntAct/BioGRID) [PMID 32296183]; PAX6 (IntAct/BioGRID) [PMID 32296183]; PAX8 (IntAct/BioGRID) [PMID 32296183]; PGRMC1 (BioGRID) [PMID 31067491]; PHKA2 (BioGRID) [PMID 36736316]; PHKB (BioGRID) [PMID 36736316]; PPARA (IntAct/BioGRID) [PMID 21988832]; RACGAP1 (IntAct/BioGRID) [PMID 32296183]; RASSF1 (BioGRID) [PMID 36736316]; RASSF2 (BioGRID) [PMID 36736316]; RASSF3 (BioGRID) [PMID 36736316]; RASSF5 (BioGRID) [PMID 36736316]; RASSF6 (BioGRID) [PMID 36736316]; RB1 (BioGRID) [PMID 9190208, 15084261]; RIN2 (BioGRID) [PMID 36736316]; SAV1 (BioGRID) [PMID 36736316]; SFN (IntAct) [PMID 36931259]; SHLD2 (BioGRID) [PMID 30154076]; SKP1 (IntAct/BioGRID) [PMID 23602568].
CDK3 interacts with SKP2 (IntAct/BioGRID) [PMID 23602568, 26186194, 28514442, 33961781]; SNIP1 (IntAct/BioGRID) [PMID 28514442, 33961781]; SNW1 (IntAct/BioGRID) [PMID 20467437]; SPDYE4 (IntAct/BioGRID) [PMID 32296183]; STIP1 (IntAct/BioGRID) [PMID 23602568]; STK3 (IntAct/BioGRID) [PMID 23455922]; STK4 (IntAct/BioGRID) [PMID 23455922]; STN1 (BioGRID) [PMID 32296183]; TAB1 (BioGRID) [PMID 36736316]; TFDP1 (BioGRID/HPRD) [PMID 8846921]; TRIM55 (BioGRID) [PMID 31391242]; TRIM63 (BioGRID) [PMID 31391242]; YWHAB (BioGRID) [PMID 36736316]; YWHAE (IntAct/BioGRID) [PMID 36736316, 36931259]; YWHAH (BioGRID) [PMID 36736316]; YWHAQ (BioGRID) [PMID 36736316]; ZNF189 (BioGRID) [PMID 36736316]; ZNF521 (BioGRID) [PMID 32296183].
CDK3 is in a complex with CCNC (IntAct/CORUM) [PMID 14681455, 15084261, 25180339].